Organism: Saccharomyces cerevisiae S288C
Source: Gene Ontology annotations
Aspect: biological process
Evidence codes: IBA biological aspect of ancestor; IC inferred by curator; IDA direct assay; IEA electronic annotation; IGI genetic interaction; IMP mutant phenotype

Genes annotated directly (290):
- YNCO0013C: involved in, IC PMID:9023104
- YNCG0030C: involved in, IC PMID:9023104
- SUF5 (tRNA-Gly): involved in, IC PMID:9023104
- YNCL0007W: involved in, IC PMID:9023104
- YNCK0017W: involved in, IC PMID:9023104
- YNCL0002C: involved in, IC PMID:9023104
- CAM1: involved in, IDA PMID:3528160; IEA; IBA
- EMT2 (tRNA-Met): involved in, IC PMID:9023104
- YNCF0009C: involved in, IC PMID:9023104
- YNCO0002W: involved in, IC PMID:9023104
- SUF9: involved in, IC PMID:9023104
- YNCD0028W: involved in, IC PMID:9023104
- SUP5: involved in, IC PMID:9023104
- YNCB0002W: involved in, IC PMID:9023104
- tL(UAA)Q: involved in, IMP PMID:9872396
- YEF3: involved in, IGI with STM1 PMID:19666721; IMP PMID:19666721; IMP PMID:34916334; IEA
- SUF4: involved in, IC PMID:9023104
- YNCE0028C: involved in, IC PMID:9023104
- YNCK0007W (tRNA-Lys): involved in, IC PMID:9023104
- YNCL0032C: involved in, IC PMID:9023104
- YNCD0001W: involved in, IC PMID:9023104
- YNCN0007W: involved in, IC PMID:9023104
- TEF2: involved in, IMP PMID:10514524; IDA PMID:3528160; IEA; IBA
- EFB1: involved in, IMP PMID:10409717; IDA PMID:3528160; IEA; IBA
- YNCP0001C: involved in, IC PMID:9023104
- YNCE0013W: involved in, IC PMID:9023104
- YNCN0004W: involved in, IC PMID:9023104
- YNCG0033W: involved in, IC PMID:9023104
- YNCG0009C: involved in, IC PMID:9023104
- YNCK0019W: involved in, IC PMID:9023104
- YNCL0039W: involved in, IC PMID:9023104
- YNCO0004C: involved in, IC PMID:9023104
- SUF7: involved in, IC PMID:9023104
- YNCM0021C: involved in, IC PMID:9023104
- YNCP0004C: involved in, IC PMID:9023104
- YNCN0010C: involved in, IC PMID:9023104
- YNCJ0026W: involved in, IC PMID:9023104
- YNCD0014C: involved in, IC PMID:9023104
- YNCD0016C: involved in, IC PMID:9023104
- YNCB0007W: involved in, IC PMID:9023104
- YNCD0007C: involved in, IC PMID:9023104
- YNCC0009C: involved in, IC PMID:9023104
- YNCE0008C: involved in, IC PMID:9023104
- YNCG0040C: involved in, IC PMID:9023104
- SUF20: involved in, IC PMID:9023104
- YNCG0020C: involved in, IC PMID:9023104
- YNCG0032W: involved in, IC PMID:9023104
- YNCO0011W: involved in, IC PMID:9023104
- YNCB0011C: involved in, IC PMID:9023104
- YNCG0036W: involved in, IC PMID:9023104
- YNCP0018C: involved in, IC PMID:9023104
- YNCD0015C: involved in, IC PMID:9023104
- YNCL0047W: involved in, IC PMID:9023104
- YNCC0010C: involved in, IC PMID:9023104
- YNCD0003W: involved in, IC PMID:9023104
- TRT2: involved in, IC PMID:9023104
- YNCN0020C: involved in, IC PMID:9023104
- YNCJ0013C: involved in, IC PMID:9023104
- SUP6: involved in, IC PMID:9023104
- YNCI0008C: involved in, IC PMID:9023104
- YNCG0007C: involved in, IC PMID:9023104
- YNCJ0005C (tRNA-Ala): involved in, IC PMID:9023104
- YNCJ0012W: involved in, IC PMID:9023104
- RPL3: involved in, IMP PMID:26826131
- YNCF0005C: involved in, IC PMID:9023104
- YNCD0022C: involved in, IC PMID:9023104
- YNCH0004C: involved in, IC PMID:9023104
- SUP53: involved in, IC PMID:9023104
- TRN1: involved in, IC PMID:9023104
- YNCO0019W: involved in, IC PMID:9023104
- YNCL0035C: involved in, IC PMID:9023104
- SUP7: involved in, IC PMID:9023104
- YNCP0023W: involved in, IC PMID:9023104
- YNCG0038C: involved in, IC PMID:9023104
- YGR201C: involved in, IBA
- YNCO0029C: involved in, IC PMID:9023104
- YNCP0020W: involved in, IC PMID:9023104
- SUP17 (tRNA-Ser): involved in, IC PMID:9023104
- YNCG0029C: involved in, IC PMID:9023104
- YNCJ0023C (tRNA-Ser): involved in, IC PMID:9023104
- EMT4: involved in, IC PMID:9023104
- YNCE0029C: involved in, IC PMID:9023104
- YNCE0025C: involved in, IC PMID:9023104
- YNCK0004W: involved in, IC PMID:9023104
- YNCD0029C (tRNA-Lys): involved in, IC PMID:9023104
- YNCP0024C: involved in, IC PMID:9023104
- YNCI0003C: involved in, IC PMID:9023104
- YNCD0009W: involved in, IC PMID:9023104
- YNCJ0017C: involved in, IC PMID:9023104
- YNCG0011W: involved in, IC PMID:9023104
- YNCJ0029W: involved in, IC PMID:9023104
- YNCE0023W: involved in, IC PMID:9023104
- YNCI0011W: involved in, IC PMID:9023104
- YNCG0017W: involved in, IC PMID:9023104
- YNCN0015W: involved in, IC PMID:9023104
- YNCK0016W: involved in, IC PMID:9023104
- YNCG0023C: involved in, IC PMID:9023104
- YNCK0003W: involved in, IC PMID:9023104
- YNCE0009C: involved in, IC PMID:9023104
- YNCD0008W: involved in, IC PMID:9023104
- YNCF0004C: involved in, IC PMID:9023104
- YNCK0014W: involved in, IC PMID:9023104
- YNCG0037W: involved in, IC PMID:9023104
- YNCB0016W: involved in, IC PMID:9023104
- YNCG0027W: involved in, IC PMID:9023104
- YNCN0006W: involved in, IC PMID:9023104
- YNCM0022C (tRNA-Trp): involved in, IC PMID:9023104
- YNCO0012C: involved in, IC PMID:9023104
- YNCG0042C: involved in, IC PMID:9023104
- YNCL0034W: involved in, IC PMID:9023104
- YNCG0028W: involved in, IC PMID:9023104
- SUP19: involved in, IC PMID:9023104
- YNCD0005C: involved in, IC PMID:9023104
- RPL24A: involved in, IMP PMID:30407570; IEA
- YNCF0008C: involved in, IC PMID:9023104
- YNCJ0008W: involved in, IC PMID:9023104
- YNCG0018C: involved in, IC PMID:9023104
- YNCM0007C: involved in, IC PMID:9023104
- YNCF0014C: involved in, IC PMID:9023104
- YNCH0005W: involved in, IC PMID:9023104
- RDN25-1: involved in, IMP PMID:26824023
- YNCG0025C: involved in, IC PMID:9023104
- YNCE0005W: involved in, IC PMID:9023104
- YNCM0035C: involved in, IC PMID:9023104
- YNCM0018C: involved in, IC PMID:9023104
- HYP2: involved in, IEA; IBA
- SOE1: involved in, IC PMID:9023104
- EMT3: involved in, IC PMID:9023104
- YNCD0024C: involved in, IC PMID:9023104
- YNCJ0018W: involved in, IC PMID:9023104
- HSX1: involved in, IC PMID:9023104
- YNCO0008W: involved in, IC PMID:9023104
- YNCH0015W: involved in, IC PMID:9023104
- YNCK0021W: involved in, IC PMID:9023104
- YNCG0046W: involved in, IC PMID:9023104
- TEF1: involved in, IMP PMID:10514524; IDA PMID:3528160; IEA; IBA
- YNCE0027C: involved in, IC PMID:9023104
- SUP56: involved in, IC PMID:9023104
- YNCB0012W (tRNA-Leu): involved in, IC PMID:9023104
- SUF1: involved in, IC PMID:9023104
- TGA1: involved in, IC PMID:9023104
- YNCN0003W: involved in, IC PMID:9023104
- YNCE0021C: involved in, IC PMID:9023104
- YNCB0004W: involved in, IC PMID:9023104
- YNCO0005W: involved in, IC PMID:9023104
- YNCD0017W: involved in, IC PMID:9023104
- YNCH0010C: involved in, IC PMID:9023104
- YNCM0004C: involved in, IC PMID:9023104
- YNCE0016C: involved in, IC PMID:9023104
- YNCG0004W: involved in, IC PMID:9023104
- SUP4: involved in, IC PMID:9023104
- YNCH0006C: involved in, IC PMID:9023104
- YNCP0008C: involved in, IC PMID:9023104
- SUF6: involved in, IC PMID:9023104
- YNCD0012W: involved in, IC PMID:9023104
- YNCL0008W: involved in, IC PMID:9023104
- YNCM0027W: involved in, IC PMID:9023104
- YNCO0018W: involved in, IC PMID:9023104
- YNCP0007C: involved in, IC PMID:9023104
- SUF11: involved in, IC PMID:9023104
- YNCH0002C: involved in, IC PMID:9023104
- YNCL0038W: involved in, IC PMID:9023104
- YNCE0018W: involved in, IC PMID:9023104
- YNCL0050C: involved in, IC PMID:9023104
- SUF16: involved in, IC PMID:9023104
- YNCP0016W: involved in, IC PMID:9023104
- YNCB0005C: involved in, IC PMID:9023104
- YNCM0019W: involved in, IC PMID:9023104
- YNCL0040W: involved in, IC PMID:9023104
- SUF10: involved in, IC PMID:9023104
- YNCP0022W: involved in, IC PMID:9023104
- YNCD0026W (tRNA-Lys): involved in, IC PMID:9023104
- YNCJ0011W: involved in, IC PMID:9023104
- YNCG0002C (tRNA-Val): involved in, IC PMID:9023104
- EMT5: involved in, IC PMID:9023104
- YNCI0010C: involved in, IC PMID:9023104
- YNCO0031W: involved in, IC PMID:9023104
- YNCK0012C: involved in, IC PMID:9023104
- YNCI0009W: involved in, IC PMID:9023104
- YNCP0017C: involved in, IC PMID:9023104
- YNCN0009W: involved in, IC PMID:9023104
- YNCI0004W (tRNA-Glu): involved in, IC PMID:9023104
- SUP54: involved in, IC PMID:9023104
- YNCL0009C: involved in, IC PMID:9023104
- YNCG0022W: involved in, IC PMID:9023104
- YNCE0026W: involved in, IC PMID:9023104
- YNCA0006C: involved in, IC PMID:9023104
- YNCG0034W: involved in, IC PMID:9023104
- YNCD0013C: involved in, IC PMID:9023104
- HEF3: involved in, IGI with YEF3 PMID:9544245; IEA
- YNCI0007C: involved in, IC PMID:9023104
- YNCG0003C: involved in, IC PMID:9023104
- YNCG0043C: involved in, IC PMID:9023104
- YNCD0004W: involved in, IC PMID:9023104
- EFT1: involved in, IMP PMID:16950777; IDA PMID:17082187; IDA PMID:29069440; IBA; 1 more
- SUF23: involved in, IC PMID:9023104
- RPL24B: involved in, IMP PMID:30407570; IEA
- YNCH0003C: involved in, IC PMID:9023104
- CDC65: involved in, IC PMID:9023104
- YNCG0016C: involved in, IC PMID:9023104
- YNCM0024W: involved in, IC PMID:9023104
- YNCM0033C: involved in, IC PMID:9023104
- YNCN0012C: involved in, IC PMID:9023104
- YNCJ0006W: involved in, IC PMID:9023104
- YNCB0018W: involved in, IC PMID:9023104
- YNCP0010W: involved in, IC PMID:9023104
- YNCD0006W: involved in, IC PMID:9023104
- YNCE0022C: involved in, IC PMID:9023104
- YNCI0005W (tRNA-Ile): involved in, IC PMID:9023104
- YNCL0004C: involved in, IC PMID:9023104
- YNCP0011C: involved in, IC PMID:9023104
- YNCG0021W: involved in, IC PMID:9023104
- YNCK0008W: involved in, IC PMID:9023104
- YNCH0016C: involved in, IC PMID:9023104
- YNCK0011C: involved in, IC PMID:9023104
- YNCK0018C: involved in, IC PMID:9023104
- YNCJ0014C: involved in, IC PMID:9023104
- YNCD0011W: involved in, IC PMID:9023104
- YNCO0016W: involved in, IC PMID:9023104
- YNCL0044W: involved in, IC PMID:9023104
- YNCP0009W: involved in, IC PMID:9023104
- TEF4: involved in, IDA PMID:3528160; IEA; IBA
- YNCH0001W: involved in, IC PMID:9023104
- YNCB0013W: involved in, IC PMID:9023104
- YNCJ0001C: involved in, IC PMID:9023104
- YNCG0031W: involved in, IC PMID:9023104
- YNCG0005W: involved in, IC PMID:9023104
- TRR4: involved in, IC PMID:9023104
- YNCI0002W: involved in, IC PMID:9023104
- YNCM0023C: involved in, IC PMID:9023104
- YNCL0036C: involved in, IC PMID:9023104
- YNCL0049C: involved in, IC PMID:9023104
- SUP61: involved in, IC PMID:9023104
- YNCD0019C: involved in, IC PMID:9023104
- RDN25-2: involved in, IMP PMID:26824023
- YNCP0019W (tRNA-Asn): involved in, IC PMID:9023104
- YNCK0005C (tRNA-Glu): involved in, IC PMID:9023104
- YNCJ0019C: involved in, IC PMID:9023104
- ANB1: involved in, IEA; IBA
- YNCM0029C: involved in, IC PMID:9023104
- YNCN0017W: involved in, IC PMID:9023104
- YNCN0011W: involved in, IC PMID:9023104
- SUP51 (tRNA-Leu): involved in, IC PMID:9023104
- YNCL0037W: involved in, IC PMID:9023104
- YNCC0005W: involved in, IC PMID:9023104
- YNCG0008W: involved in, IC PMID:9023104
- YNCF0011C: involved in, IC PMID:9023104
- YNCK0010W: involved in, IC PMID:9023104
- YNCM0020W: involved in, IC PMID:9023104
- YNCE0012W: involved in, IC PMID:9023104
- YNCE0004C: involved in, IC PMID:9023104
- YNCG0041W: involved in, IC PMID:9023104
- YNCL0001W: involved in, IC PMID:9023104
- SUP8: involved in, IC PMID:9023104
- YNCM0025C: involved in, IC PMID:9023104
- SUF17: involved in, IC PMID:9023104
- SUF3: involved in, IC PMID:9023104
- YNCG0039W: involved in, IC PMID:9023104
- SUP2: involved in, IC PMID:9023104
- SUP16: involved in, IC PMID:9023104
- RDN18-2: involved in, IMP PMID:19029250
- YNCE0010W: involved in, IC PMID:9023104
- YNCC0001C: involved in, IC PMID:9023104
- EFT2: involved in, IMP PMID:16950777; IDA PMID:17082187; IDA PMID:29069440; IBA; 1 more
- YNCK0006C: involved in, IC PMID:9023104
- YNCB0015W: involved in, IC PMID:9023104
- YNCH0009C (tRNA-Phe): involved in, IC PMID:9023104
- YNCO0021C: involved in, IC PMID:9023104
- YNCL0033C: involved in, IC PMID:9023104
- SUF8: involved in, IC PMID:9023104
- YNCM0009C: involved in, IC PMID:9023104
- YNCD0020W: involved in, IC PMID:9023104
- YNCM0010W: involved in, IC PMID:9023104
- SUP3: involved in, IC PMID:9023104
- YNCN0008C: involved in, IC PMID:9023104
- YNCL0051C: involved in, IC PMID:9023104
- SUP11 (tRNA-Tyr): involved in, IC PMID:9023104
- SUF2: involved in, IC PMID:9023104
- YNCJ0015W: involved in, IC PMID:9023104
- YNCB0006W: involved in, IC PMID:9023104
- YNCD0023C: involved in, IC PMID:9023104
- YNCB0017C: involved in, IC PMID:9023104
- RDN18-1: involved in, IMP PMID:19029250
- YNCJ0002C: involved in, IC PMID:9023104
- YNCB0001W: involved in, IC PMID:9023104
- YNCD0021C: involved in, IC PMID:9023104
- YNCD0031C: involved in, IC PMID:9023104
- YNCC0014W: involved in, IC PMID:9023104
- YNCE0014W: involved in, IC PMID:9023104
- EMT1: involved in, IC PMID:9023104

Genes annotated directly: involved in, IEA (6):
- TUF1
- MEF1 (Mef1p)
- RPP2A (ribosomal protein P2 RPP2A)
- RPP1B (ribosomal protein P1 RPP1B)
- RPP1A (ribosomal protein P1 RPP1A)
- RPP2B (ribosomal protein P2 RPP2B)

Complexes and other annotated entities (2):
- Elongation Factor eEF1 complex, variant TEF4: involved in, IDA PMID:3528160
- Elongation Factor eEF1 complex, variant CAM1: involved in, IDA PMID:3528160

Further genes annotated to more specific terms (52):
RPS30B, SSZ1, tM(CAU)Q1, tC(GCA)Q, tW(UCA)Q, MSS116, tG(UCC)Q, tV(UAC)Q, CUE2, tT(UGU)Q1, tE(UUC)Q, ITT1, tY(GUA)Q, GCN1, tF(GAA)Q, tR(UCU)Q1, HBS1, tQ(UUG)Q, tM(CAU)Q2, tS(GCU)Q1, HEL2, RQC1, RPS30A, MRX8, MBF1,
tN(GUU)Q, tK(UUU)Q, VMS1, tR(ACG)Q2, tS(UGA)Q2, SLH1, RPS25B, ASC1, RKR1, DOM34, ZUO1, SSB1, CUE3, tP(UGG)Q, CDC48, MTQ1, RPS25A, UBC4, tA(UGC)Q, NPL4, UFD1, tI(GAU)Q, tT(UAG)Q2, LSO2, SSB2,
RQC2, RQT4

GO term: translational elongation
The successive addition of amino acid residues to a nascent polypeptide chain during protein biosynthesis.
Identifier: GO:0006414
Synonyms: translation elongation
Parent terms: is a macromolecule biosynthetic process; part of translation
Child terms with annotated genes: cytoplasmic translational elongation (26); translational readthrough (5); translational frameshifting (6); mitochondrial translational elongation (26)
